autosomal recessive congenital ichthyosis 5
Rattus norvegicus, Rat Genome Database disease ontology annotations

An autosomal recessive congenital ichthyosis characterized by fine white or greyish-white scales, hyperkeratosis, moderate acanthosis, and moderate parakeratosis that has material basis in homozygous mutation in the CYP4F22 gene on chromosome 19p13.

Identifier: DOID:0060714
Synonyms: ARCI5; autosomal recessive congenital nonlamellar and nonerythrodermic ichthyosis; CYP4F22-RELATED CONDITION; ichthyosis congenita 3; ichthyosis congenita III; lamellar ichthyosis 3
Parent terms: is a autosomal recessive congenital ichthyosis
Evidence codes: ISO sequence orthology

Genes annotated directly (1):
- Cyp4f39 (cytochrome P450, family 4, subfamily f, polypeptide 39): ISO from CTD; ISO from OMIM; ISO from ClinVar PMID:16199547
